Relations of Homo sapiens CFAP68 in curated interaction databases, through Pathway Commons

CFAP68 interacts with AGXT (IntAct/BioGRID) [PMID 32296183]; ANKRD11 (IntAct/BioGRID) [PMID 32296183]; ARMC7 (IntAct/BioGRID) [PMID 32296183]; ATG9A (IntAct/BioGRID) [PMID 32296183]; ATPAF2 (IntAct/BioGRID) [PMID 32296183]; BRK1 (IntAct) [PMID 32814053]; CATSPER1 (IntAct/BioGRID) [PMID 32296183]; CENPS (BioGRID) [PMID 33961781]; CNOT2 (IntAct/BioGRID) [PMID 32296183]; COL8A1 (IntAct/BioGRID) [PMID 32296183]; DAD1 (BioGRID) [PMID 33961781]; DMRT3 (IntAct/BioGRID) [PMID 32296183]; DTX2 (IntAct/BioGRID) [PMID 32296183]; FOXH1 (IntAct/BioGRID) [PMID 32296183]; FRS3 (IntAct/BioGRID) [PMID 32296183]; HGS (IntAct/BioGRID) [PMID 32296183]; HNF4A (BIND) [PMID 14988562]; HOXA1 (IntAct/BioGRID) [PMID 32296183]; HOXC8 (IntAct/BioGRID) [PMID 32296183]; HR (IntAct/BioGRID) [PMID 32296183]; HSPD1 (BioGRID) [PMID 33961781]; KANK2 (IntAct/BioGRID) [PMID 32296183]; KLHL38 (IntAct/BioGRID) [PMID 32296183]; KRTAP13-2 (IntAct/BioGRID) [PMID 32296183]; LONP1 (BioGRID) [PMID 33961781].
CFAP68 interacts with MAGT1 (BioGRID) [PMID 33961781]; MGAT5B (BioGRID) [PMID 32296183]; MYO15B (BioGRID) [PMID 32296183]; ONECUT1 (BIND) [PMID 14988562]; OTX1 (IntAct/BioGRID) [PMID 32296183]; PATZ1 (IntAct/BioGRID) [PMID 32296183]; PEF1 (IntAct/BioGRID) [PMID 32296183]; PITRM1 (BioGRID) [PMID 33961781]; PITX1 (IntAct/BioGRID) [PMID 32296183]; PLSCR4 (IntAct/BioGRID) [PMID 32296183]; PRKAB2 (IntAct/BioGRID) [PMID 32296183]; PROP1 (IntAct/BioGRID) [PMID 32296183]; PRR35 (IntAct/BioGRID) [PMID 32296183]; SETDB1 (IntAct/BioGRID/HPRD) [PMID 16169070]; SMYD1 (IntAct/BioGRID) [PMID 32296183]; TEKT4 (IntAct/BioGRID) [PMID 32296183]; TLE5 (IntAct/BioGRID) [PMID 32296183]; TLX3 (IntAct/BioGRID) [PMID 32296183]; ZIC1 (IntAct/BioGRID) [PMID 32296183].